# primary immunodeficiency pathway

Organism: Rattus norvegicus
Source: Rat Genome Database Pathway Ontology annotations
Evidence codes: IEA electronic annotation

Primary immunodeficiency groups disorders that result from the immune system malfunctioning that affect both cell-mediated and humoral immunity pathways.

Genes annotated directly: IEA from KEGG (34):
Ikbkg, Rfxap, Dclre1c, Cd79a, Ptprc, Cd19, Aicda, Cd8b, Lck, Blnk, Cd8a, Cd3e, Ciita, Cd40lg, Cd40, Icos, Il7r, Cd4, Tnfrsf13b, Aire, Cd3d, Tap1, Rag1, Tnfrsf13c, Btk,
Rfx5, Tap2, Ung, Ada, Jak3, Rfxank, Rag2, Il2rg, Zap70

Identifier: PW:0001027
Synonyms: primary immunodeficiency disease pathway
Parent terms: is a immune system disease pathway
